# FLUPIRTINE MALEATE

Organism: Homo sapiens
Source: Harmonizome dataset DGIdb Drug Targets 2026
Set type: drug
Association: protein-drug associations by data aggregation and curation
Measurement: association by data aggregation

Genes (13):
- PIP4K2A (phosphatidylinositol-5-phosphate 4-kinase type 2 alpha)
- APAF1 (apoptotic peptidase activating factor 1)
- BLM (BLM RecQ like helicase)
- MPHOSPH8 (M-phase phosphoprotein 8)
- POLH (DNA polymerase eta)
- PLK1 (polo like kinase 1)
- USP1 (ubiquitin specific peptidase 1)
- POLI (DNA polymerase iota)
- BAZ2B (bromodomain adjacent to zinc finger domain 2B)
- KCNH2 (potassium voltage-gated channel subfamily H member 2)
- MAPT (microtubule associated protein tau)
- KDM4A (lysine demethylase 4A)
- EHMT2 (euchromatic histone lysine methyltransferase 2)

Link: https://dgidb.org/results?searchType=drug&searchTerms=FLUPIRTINE MALEATE
